Organism: Bos taurus
Source: Gene Ontology annotations
Aspect: biological process
Evidence codes: IEA electronic annotation

Genes annotated directly: involved in, IEA (4):
- EIF4G1 (eukaryotic translation initiation factor 4 gamma 1)
- VPS35 (VPS35 retromer complex component)
- SNCA (synuclein alpha)
- PIAS1 (protein inhibitor of activated STAT 1)

Further genes annotated to more specific terms (42):
ACSL3 AGR2 AKAP5 AKT1 ARF6 ARHGEF16 ATP2B4 ATP2C1 CIB1 CLIP3 CLN3 CNST DPP10 DSG1 EFCAB7 EGFR EPB41 EPB41L2 EPHA3 GNAI1 GPER1 ITGA3 ITGB1 KIF5B LRP1
NKD2 PDPK1 PGRMC1 PIK3R1 PKP1 PLS1 PRKACA PRKCI RACK1 RAMP3 SPTBN1 STAC STAC2 STAC3 STX3 WNK3 ZDHHC5

GO term: positive regulation of protein localization to cell periphery
Any process that activates or increases the frequency, rate or extent of protein localization to cell periphery.
Identifier: GO:1904377
Synonyms: up regulation of protein localization to cell periphery; up-regulation of protein localization to cell periphery; upregulation of protein localization to cell periphery
Parent terms: is a positive regulation of protein localization; is a regulation of protein localization to cell periphery
Regulates: positively regulates protein localization to cell periphery
Child terms with annotated genes: positive regulation of protein localization to plasma membrane (38); positive regulation of protein localization to ciliary membrane (1); positive regulation of protein localization to cell cortex (3)
